Hhat
Mus musculus, miEAA, miRTarBase mature

microRNAs (2):
- mmu-miR-292a-5p
- mmu-miR-290a-5p
